# GCLM

Organism: Homo sapiens
Source: miEAA, NPInter mature

microRNAs (23):
- hsa-miR-10a-3p
- hsa-miR-10b-3p
- hsa-miR-1270
- hsa-miR-1284
- hsa-miR-129-2-3p
- hsa-miR-1290
- hsa-miR-182-3p
- hsa-miR-183-3p
- hsa-miR-29a-3p
- hsa-miR-3065-3p
- hsa-miR-3171
- hsa-miR-323a-3p
- hsa-miR-495-3p
- hsa-miR-504-5p
- hsa-miR-526b-3p
- hsa-miR-578
- hsa-miR-590-3p
- hsa-miR-620
- hsa-miR-645
- hsa-miR-656-3p
- hsa-miR-7-1-3p
- hsa-miR-7-2-3p
- hsa-miR-875-3p
